Organism: Schizosaccharomyces pombe
Source: PomBase single-locus phenotype annotations

Genes whose perturbation gives this phenotype (2):
- set2 (histone lysine H3-K36 methyltransferase Set2): set2delta (deletion, Chromatin immunoprecipitation experiment) PMID:27268234
- alp13 (Clr6 histone deacetylase complex, chromodomain subunit Alp13/Eaf3): alp13delta (deletion, Chromatin immunoprecipitation experiment) PMID:27268234

Phenotype: increased histone H3-K56 acetylation in transcribed regions during mitotic G2/M phase
A cellular process phenotype observed during the G2/M phase of the mitotic cell cycle in which acetylation of lysine at position 56 of histone H3 in regions of the genome that are actively transcribed occurs to a greater extent than normal.
Identifier: FYPO:0008219
Parent terms: is a increased histone H3-K56 acetylation in transcribed regions during vegetative growth
